Organism: Homo sapiens
Source: Harmonizome dataset GeneRIF Biological Term Annotations
Set type: biological term
Association: gene-biological term associations from literature-supported statements describing functions of genes
Measurement: association by literature curation

Genes (23):
RASSF1, PIK3CA, BRCA1, RTEL1, OPA1, TP53, AGER, CCDC26, ARMS2, F7, CFH, ZMYND10, CDKN2B, BRAF, ARID1A, SCN5A, BRCA2, CDKN2A, SGCG, PTGS2, GBE1, CHEK2, NPY

Set: epidemiologic
